# GO0017121 phospholipid scrambling

Organism: Homo sapiens
Source: miEAA, miRWalk GO mature

microRNAs (10):
hsa-miR-103a-3p, hsa-miR-10a-5p, hsa-miR-124-3p, hsa-miR-132-3p, hsa-miR-149-5p, hsa-miR-15b-5p, hsa-miR-16-5p, hsa-miR-18a-3p, hsa-miR-335-5p, hsa-miR-99a-5p
